Organism: Homo sapiens
Source: ChEA3 tissue library, lung
Content: genes co-expressed with the factor in samples of this tissue

Co-expressed genes (300):
ZFP36, BTG2, FOS, SOCS3, DUSP1, CSRNP1, NR4A2, JUN, EGR1, KLF6, NR4A1, BHLHE40, IER2, NFKBIZ, EGR2, CYTH1, PPP1R15A, FOSB, KLF2, FOSL2, ARID5A, KLF4, MAP3K8, GABARAPL1, GADD45B,
EGR3, IRF1, PER1, ELL, HBEGF, BCL6, STAT5A, PNRC1, PELI1, MCL1, ZNF331, JUND, SLC25A25, NR4A3, MYLIP, NDEL1, PTGER4, PNRC2, RALGDS, RGS2, CBX7, SUSD6, ZC3H12A, OTUD1, CEBPD,
PLK3, ATF3, ETS2, SERTAD1, NFATC1, CLK1, TRIB1, NXF1, MYO1F, BCL3, CCDC69, RNF149, RGCC, PIK3R5, SPOCK2, ARHGAP45, PHF1, TSPYL2, ADGRE5, PIM1, PDE4A, IL4R, HECA, GTPBP1, ARHGAP30,
THBD, ZFP36L2, RARA, DUSP8, NFKBIA, LAPTM5, GMIP, PPP1R15B, IL10RA, CH25H, RASSF5, TMEM243, MAP3K3, STING1, LCP2, ZFP36L1, PTK2B, TOB2, SRSF5, PIGA, SMAD7, PREX1, DENND1C, KDM6B, ARHGEF1,
PDE4B, SGK1, HCLS1, CRY2, IQSEC1, CDC14A, STAT3, NFIL3, TNFAIP3, SPATA13, NCOA7, ZNF10, WAS, SAMSN1, RNASET2, ITGAL, PARVG, JAML, PIK3IP1, RPS6KA1, CCDC88B, SNRK, LCP1, CORO7, MAFB,
CDK9, ITPKB, SEMA4A, BTG1, TNFRSF1B, BTN3A1, IKZF1, NFKBID, C11orf96, BMAL1, GCH1, KCNAB2, TNFRSF14, SUN2, STAT5B, ICAM1, PLEKHO2, SARAF, PIK3R1, ARHGEF6, PPTC7, NOP53, CELF2, FAS, CD83,
DOCK2, ID2, ETS1, PIM3, MYO1G, CD53, ATXN7, SRSF7, SPI1, TYMP, CYTH4, IER5, B3GNT2, RASGEF1B, CXCL2, CSGALNACT2, TAP1, PLCB2, NFKB2, SOCS2, RASSF1, RNF166, MGAT4A, KLF10, SMAP2,
GEM, APBB1IP, TAGAP, HLA-E, UBL3, RAB27A, RORA, TRAF1, ITM2B, CYLD, TSC22D3, SLC2A3, STK10, LRRFIP1, FMNL1, UBE2D3, ITGB2, EVI2B, RBL2, THEMIS2, FGD3, IL7R, TMC6, DDX3Y, RHOB,
RIPK1, SRGN, TMEM273, GLIPR2, GGA2, SLFN11, ADA2, TICAM1, ITSN2, ARHGAP4, BTN3A3, RASSF2, APOL3, APBB3, CDKN1B, TMC8, KLF9, DUSP2, APOLD1, NFKBIE, NDST2, SLA, DEF6, CXCR4, FOXO1,
TAMALIN, SAT1, TANK, PTPRE, ZBTB48, GBP2, ARRB2, SH2D3C, ERN1, OSCAR, TRIM39, MMP19, ZMYND15, TREM1, RIPK3, MEF2D, PHF11, ARHGAP27, RAPGEF1, TNFSF12, RAP1A, HBP1, EIF4E3, CHKB, YJU2B,
CSF2RB, DPEP2, RNF19B, AOC3, NCKAP1L, NFKB1, INPP5D, GPR183, CD69, EVI2A, TIPARP, SPRY1, NOD2, ARHGAP9, MVB12B, TBC1D10A, RAB8B, CITED2, BTG3, CHST11, PRKD2, FHIP1B, RNF38, BIRC3, ICOS,
TP53INP2, IL6R, TENT5C, TXNDC11, BCL6B, PGS1, RSRP1, FLI1, MYADM, PRDM2, DNAJB1, PPM1M, RELB, LONRF1, ADAMTSL4, CD4, SESN1, IL18RAP, GARIN4, ZHX2, ARAP2, CREM, RASAL3, PFKFB3, CTSS

Transcription factor: JUNB (JunB proto-oncogene, AP-1 transcription factor subunit)
